BEGAIN (Homo sapiens): relations recorded in MSigDB transcription factor motif sets

BEGAIN has its expression controlled by MAZ; PAX4; POU3F1; POU6F1.